# GM2 gangliosidosis, AB variant

Organism: Xenopus laevis
Source: Alliance of Genome Resources disease annotations
Evidence codes: IEA electronic annotation

A GM2 gangliosidosis that is characterized by normal hexosaminidase A (HEXA) and hexosaminidase B (HEXB) but the inability to form a functional GM2 activator complex.

Associated genes (2):
- gm2a.L (GM2 ganglioside activator L homeolog): implicated via orthology, IEA based on GM2A (Hsa)
- gm2a.S (GM2 ganglioside activator S homeolog): implicated via orthology, IEA based on GM2A (Hsa)

Identifier: DOID:4795
Synonyms: Activator Deficiency GM2 Gangliosidosis; Activator Deficient Tay Sachs Disease; Activator-Deficient Tay-Sachs Diseases; Gangliosidosis GM2, Type AB; GM2 Activator Deficiencies; GM2 activator deficiency
Parent terms: is a Tay-Sachs disease
